Organism: Homo sapiens
Source: Harmonizome dataset GeneRIF Biological Term Annotations
Set type: biological term
Association: gene-biological term associations from literature-supported statements describing functions of genes
Measurement: association by literature curation

Genes (65):
- BCL2L1 (BCL2 like 1)
- BCL6 (BCL6 transcription repressor)
- BDNF (brain derived neurotrophic factor)
- BIRC5 (baculoviral IAP repeat containing 5)
- CD40LG (CD40 ligand)
- CSF2 (colony stimulating factor 2)
- CXCL12 (C-X-C motif chemokine ligand 12)
- CXCL8 (C-X-C motif chemokine ligand 8)
- CXCR4 (C-X-C motif chemokine receptor 4)
- DNM3 (dynamin 3)
- E2F6 (E2F transcription factor 6)
- EGR1 (early growth response 1)
- F13A1 (coagulation factor XIII A chain)
- F5 (coagulation factor V)
- FKBP5 (FKBP prolyl isomerase 5)
- FLT3 (fms related receptor tyrosine kinase 3)
- FLT3LG (fms related receptor tyrosine kinase 3 ligand)
- FN1 (fibronectin 1)
- GATA1 (GATA binding protein 1)
- GFI1B (growth factor independent 1B transcriptional repressor)
- GP1BA (glycoprotein Ib platelet subunit alpha)
- GP6 (glycoprotein VI platelet)
- HOXA1 (homeobox A1)
- IL1B (interleukin 1 beta)
- IL1R1 (interleukin 1 receptor type 1)
- IL20 (interleukin 20)
- ITGA2B (integrin subunit alpha 2b)
- KLF1 (KLF transcription factor 1)
- LAIR1 (leukocyte associated immunoglobulin like receptor 1)
- LMO2 (LIM domain only 2)
- LYN (LYN proto-oncogene, Src family tyrosine kinase)
- MECOM (MDS1 and EVI1 complex locus)
- MIR105-1 (microRNA 105-1)
- MIR105-2 (microRNA 105-2)
- MIR10A (microRNA 10a)
- MIR28 (microRNA 28)
- MPL (MPL proto-oncogene, thrombopoietin receptor)
- MSLN (mesothelin)
- MSLNL (mesothelin like)
- MYB (MYB proto-oncogene, transcription factor)
- MYC (MYC proto-oncogene, bHLH transcription factor)
- MYH9 (myosin heavy chain 9)
- NFATC2 (nuclear factor of activated T cells 2)
- NFE2 (nuclear factor, erythroid 2)
- NUDC (nuclear distribution C, dynein complex regulator)
- ORAI1 (ORAI calcium release-activated calcium modulator 1)
- PITHD1 (PITH domain containing 1)
- PLAU (plasminogen activator, urokinase)
- PRG4 (proteoglycan 4)
- PRKCE (protein kinase C epsilon)
- PRNP (prion protein (Kanno blood group))
- RUNX1 (RUNX family transcription factor 1)
- SLC6A3 (solute carrier family 6 member 3)
- SLC6A4 (solute carrier family 6 member 4)
- SPP1 (secreted phosphoprotein 1)
- SRF (serum response factor)
- STIM1 (stromal interaction molecule 1)
- STMN1 (stathmin 1)
- TAL1 (TAL bHLH transcription factor 1, erythroid differentiation factor)
- THPO (thrombopoietin)
- TNFSF10 (TNF superfamily member 10)
- VIP (vasoactive intestinal peptide)
- VIPAS39 (VPS33B interacting protein, apical-basolateral polarity regulator, spe-39 homolog)
- VIPR1 (vasoactive intestinal peptide receptor 1)
- VPS33B (VPS33B late endosome and lysosome associated)

Set: megakaryocyte
A large cell that has a lobulated nucleus, is found especially in the bone marrow, and is the source of blood platelets. (BRENDA Tissue and Enzyme Source Ontology, BTO_0000843)
